GOBP_NEGATIVE_REGULATION_OF_ACTION_POTENTIAL
Mus musculus, MSigDB 2026.2.Mm, GO biological process

negative regulation of action potential

Exact source: GO:0045759

Members (12):
Gpr35, Scn9a, Cntnap2, Sumo1, Kcnc4, Cnr1, Hcn1, Cnr2, Pyy, Npy2r, Bin1, Chrnb2
